Organism: Homo sapiens
Source: miEAA, NPInter mature

microRNAs (1):
- hsa-miR-106a-3p

microRNA set: AL133168.3
